Melanocytic Nevus
Homo sapiens, Enrichr library GeDiPNet 2023

Set type: genes associated with a disease
Resource: http://gedipnet.bicnirrh.res.in/

Genes (56):
ERCC2, TYR, EED, PDE4D, HRAS, IGF2, SOS2, RRAS, PIK3CA, AKT1, SDHD, PTCH1, SUFU, SDHB, NF1, XPC, DDB2, CDH3, COL3A1, PTCH2, KRAS, MRAS, PTEN, ERF, TNFRSF11A,
KLLN, PTPN11, SMARCAL1, RASA2, KAT6B, TP63, ERCC3, FGFR2, TNFRSF11B, MPL, A2ML1, SUZ12, LZTR1, LYST, SYNGAP1, CHRNA7, FGFR3, NRAS, RBM28, HPS1, RIT1, XPA, BRAF, ERCC4, PRKAR1A,
SEC23B, FKBP10, SDHC, ERCC5, RAF1, SOS1
